Chromosome UScaf530
Sus scrofa, miEAA, miRBase Chromosomes mature

microRNAs (1):
- ssc-miR-9787-3p
